# Severe hemophilia B

Organism: Homo sapiens
Source: Orphanet rare diseases and associated genes

A severe form of hemophilia B characterized by a large deficiency of factor IX (biological activity <1 IU/dL) leading to frequent spontaneous hemorrhage and abnormal bleeding as a result of minor injuries or following trauma, surgery or tooth extraction. It primarily affects males but may also be observed in female carriers of disease-causing mutations.

Associated genes (1):
- F9 (coagulation factor IX): disease-causing germline mutation(s)

Identifier: ORPHA:169793
Parent terms: is a Hemophilia B
